Organism: Homo sapiens
Source: miEAA, GO Annotations indirect mature

microRNAs (10):
hsa-miR-4539, hsa-miR-4680-5p, hsa-miR-532-5p, hsa-miR-4633-5p, hsa-miR-744-3p, hsa-miR-214-5p, hsa-miR-335-5p, hsa-miR-618, hsa-miR-6514-3p, hsa-miR-6811-3p

microRNA set: positive regulation of CD8-positive, alpha-beta T cell extravasation (GO:2000451)
